Signature: Breast_Deeb07_61genesHumanGeneListHumanGeneList
Species: Homo sapiens
Database: GeneSigDB
Description: 61 genes significantly associated with overall survival (P < 0.05) in the Chang data set A higher value of the Risk Score corresponds to a higher risk of death. The classification threshold (Ct) value of -0.9888037 was computed as the median Risk Score of breast cancer patients in the training set.  If a patient's risk score exceeds this thre
Tissue: Breast
Study organism: Human
Platform: affy_U133A
Source paper: PMID 17804718, HumanGeneList1

Genes (60):
- ACADSB (acyl-CoA dehydrogenase short/branched chain)
- ALDH2 (aldehyde dehydrogenase 2 family member)
- AURKB (aurora kinase B)
- BIRC5 (baculoviral IAP repeat containing 5)
- CASP2 (caspase 2)
- CCNA2 (cyclin A2)
- CDK1 (cyclin dependent kinase 1)
- CENPA (centromere protein A)
- CENPE (centromere protein E)
- CHEK1 (checkpoint kinase 1)
- CKS1B (CDC28 protein kinase regulatory subunit 1B)
- CKS2 (CDC28 protein kinase regulatory subunit 2)
- DBF4 (DBF4-CDC7 kinase regulatory subunit)
- DHFR (dihydrofolate reductase)
- DTL (denticleless E3 ubiquitin protein ligase adapter)
- ECT2 (epithelial cell transforming 2)
- ELOVL1 (ELOVL fatty acid elongase 1)
- EZH2 (enhancer of zeste 2 polycomb repressive complex 2 subunit)
- GMNN (geminin DNA replication inhibitor)
- HELLS (helicase, lymphoid specific)
- HMMR (hyaluronan mediated motility receptor)
- KIF11 (kinesin family member 11)
- KIF20A (kinesin family member 20A)
- KIF22 (kinesin family member 22)
- KIF23 (kinesin family member 23)
- KIF4A (kinesin family member 4A)
- KPNA2 (karyopherin subunit alpha 2)
- KPNA4 (karyopherin subunit alpha 4)
- LSM2 (LSM2 homolog, U6 small nuclear RNA and mRNA degradation associated)
- MAD2L1 (mitotic arrest deficient 2 like 1)
- MAP1B (microtubule associated protein 1B)
- MCM10 (minichromosome maintenance 10 replication initiation factor)
- MCM2 (minichromosome maintenance complex component 2)
- MCM3 (minichromosome maintenance complex component 3)
- MCM5 (minichromosome maintenance complex component 5)
- MCM6 (minichromosome maintenance complex component 6)
- MELK (maternal embryonic leucine zipper kinase)
- MKI67 (marker of proliferation Ki-67)
- MSH6 (mutS homolog 6)
- NEK2 (NIMA related kinase 2)
- NUSAP1 (nucleolar and spindle associated protein 1)
- PAICS (phosphoribosylaminoimidazole carboxylase and phosphoribosylaminoimidazolesuccinocarboxamide synthase)
- PCLAF (PCNA clamp associated factor)
- PCNA (proliferating cell nuclear antigen)
- PLK4 (polo like kinase 4)
- POLE (DNA polymerase epsilon, catalytic subunit)
- POLE2 (DNA polymerase epsilon 2, accessory subunit)
- PRIM1 (DNA primase subunit 1)
- RAD21 (RAD21 cohesin complex component)
- RBL1 (RB transcriptional corepressor like 1)
- SHCBP1 (SHC binding and spindle associated 1)
- SLBP (stem-loop histone mRNA binding protein)
- SLC16A4 (solute carrier family 16 member 4)
- SPAG5 (sperm associated antigen 5)
- TACC3 (transforming acidic coiled-coil containing protein 3)
- TK1 (thymidine kinase 1)
- TNXB (tenascin XB)
- TOP2A (DNA topoisomerase II alpha)
- TPX2 (TPX2 microtubule nucleation factor)
- UQCRFS1 (ubiquinol-cytochrome c reductase, Rieske iron-sulfur polypeptide 1)
